# SRSF1 (serine and arginine rich splicing factor 1)

Organism: Homo sapiens
Source: TransmiR v3, literature

Activated microRNAs (3):
- hsa-mir-222: feedback loop; PMID 20385090
- hsa-mir-221: feedback loop; PMID 20385090
- hsa-mir-7: feedback loop; PMID 20385090
